# Neuropathy

Organism: Homo sapiens
Source: Harmonizome dataset DisGeNET Gene-Disease Associations
Set type: disease
Association: gene-disease associations curated from genetic association studies
Measurement: genetic association by data aggregation from genome-wide association and other genetic association studies

A nervous system disease that is located in the nervous system. (Experimental Factor Ontology, EFO_0004149)

Genes (60):
- ACE (angiotensin I converting enzyme)
- AGRP (agouti related neuropeptide)
- ARTN (artemin)
- ATL1 (atlastin GTPase 1)
- ATL3 (atlastin GTPase 3)
- ATM (ATM serine/threonine kinase)
- ATP11A (ATPase phospholipid transporting 11A)
- CAMKK2 (calcium/calmodulin dependent protein kinase kinase 2)
- CCR2 (C-C motif chemokine receptor 2)
- CCR5 (C-C motif chemokine receptor 5)
- CCT5 (chaperonin containing TCP1 subunit 5)
- CNTNAP1 (contactin associated protein 1)
- CX3CR1 (C-X3-C motif chemokine receptor 1)
- CXCL8 (C-X-C motif chemokine ligand 8)
- CXCR3 (C-X-C motif chemokine receptor 3)
- CXCR4 (C-X-C motif chemokine receptor 4)
- DST (dystonin)
- EGR2 (early growth response 2)
- FBLN5 (fibulin 5)
- GABPA (GA binding protein transcription factor subunit alpha)
- GDAP1 (ganglioside induced differentiation associated protein 1)
- GRM5 (glutamate metabotropic receptor 5)
- HK1 (hexokinase 1)
- HMGB1 (high mobility group box 1)
- IL10 (interleukin 10)
- IL1A (interleukin 1 alpha)
- IL1B (interleukin 1 beta)
- IL2 (interleukin 2)
- IL4 (interleukin 4)
- ITIH4 (inter-alpha-trypsin inhibitor heavy chain 4)
- KIF1A (kinesin family member 1A)
- KIF1B (kinesin family member 1B)
- MAPK14 (mitogen-activated protein kinase 14)
- MFN2 (mitofusin 2)
- MPZ (myelin protein zero)
- MT-ATP6 (mitochondrially encoded ATP synthase 6)
- MT-ATP8 (mitochondrially encoded ATP synthase 8)
- NFE2L2 (NFE2 like bZIP transcription factor 2)
- NLRP3 (NLR family pyrin domain containing 3)
- NPTX2 (neuronal pentraxin 2)
- OPRM1 (opioid receptor mu 1)
- P2RX4 (purinergic receptor P2X 4)
- PPARG (peroxisome proliferator activated receptor gamma)
- PRDM12 (PR/SET domain 12)
- RETREG1 (reticulophagy regulator 1)
- RHO (rhodopsin)
- SCN11A (sodium voltage-gated channel alpha subunit 11)
- SCN9A (sodium voltage-gated channel alpha subunit 9)
- SLC25A46 (solute carrier family 25 member 46)
- SLC5A7 (solute carrier family 5 member 7)
- SPTLC2 (serine palmitoyltransferase long chain base subunit 2)
- STAT3 (signal transducer and activator of transcription 3)
- TDP1 (tyrosyl-DNA phosphodiesterase 1)
- TFG (trafficking from ER to golgi regulator)
- THBD (thrombomodulin)
- TNF (tumor necrosis factor)
- TRDN (triadin)
- TRPV4 (transient receptor potential cation channel subfamily V member 4)
- UNC5D (unc-5 netrin receptor D)
- WNK1 (WNK lysine deficient protein kinase 1)

Link: https://www.disgenet.org/browser/0/1/0/C1328349
